Transcription factor: ZBTB11 (zinc finger and BTB domain containing 11)
Species: Homo sapiens
Database: ChEA3 tissue library, retina
Content: genes co-expressed with the factor in samples of this tissue

Co-expressed genes (300):
KIF27, TMEM161B, ZBTB44, HYCC2, USP37, BDP1, ALG10B, SP4, LARP1B, ZBTB43, IPMK, PEX1, PTAR1, NPAT, PGGT1B, CNOT6L, YAF2, RSBN1L, XRN1, HACE1, ZDHHC21, CCDC66, ATM, ANKRD26, CEP295,
RP11-213G2.3, DENND4C, TTLL7, PTPN4, ZNF644, SENP6, VPS50, TSLIG2, ZBTB37, RLF, KRIT1, TBL1XR1, ATAD2B, ZNF484, ERCC6L2, PCF11, NEK4, PHF3, UBE2W, TMEM67, N4BP2L2, SCAF11, ASH1L, NAA35, ZGRF1,
SPICE1, CEP350, CSPP1, PCM1, ZNF148, MAP3K4, BRAF, MARCHF1, TTC33, SNX13, RSBN1, ACVR2A, GMEB1, ZNF678, CASP8AP2, UBR3, SEC22A, ATR, ZNF141, RAB3GAP2, RNGTT, ZNF252P, ZFAND4, ARMC8, STRBP,
CARF, TMEM244, SMU1, CENPC, FAM135A, KANSL1L, ELF2, FAM184A, PIKFYVE, GON4L, ZBTB24, MPHOSPH9, JMY, HFM1, CLHC1, TBC1D31, PIK3R4, MFSD8, ZNF292, CEP97, MIER3, ZNF654, HEATR5B, PPP1R9A, FNTA,
ZNF250, AUH, PPM1A, KLHL24, AKAP9, CEP162, FAM185A, AFTPH, LRGUK, ICA1L, FSD1L, LRRC34, CEP44, BIRC6, KDM7A, FBXL4, OXNAD1, N4BP2, HMBOX1, ANGEL2, RSF1, PIK3CA, ZNF197, ZMYM2, GTPBP10,
TNPO1, ARFGEF1, BLTP3B, MON2, LRIG2, PCCA, ATP2B1, ZNF510, RC3H1, MICU3, DOP1A, CDC14A, ARL6, LMBRD2, BRD10, RBM27, TTC21B, RANBP2, SSX2IP, KDM5A, EML5, EYS, SCYL3, CLASP2, SETD2,
BBIP1, THAP5, GAPVD1, ZNF639, LCORL, ZNF518B, CWF19L2, PAPOLG, SBF2, GKAP1, STXBP5L, SCAF8, CDK13, ZNF514, PDIK1L, ARMC2, ZNF660, SFMBT1, ZNF518A, CAPN7, PTPN13, TBCEL, QTMAN, ST7L, C1QTNF3-AMACR,
CAND1, TBC1D12, RANBP17, SUGT1, AK9, POU2F1, TRIM23, TMF1, DPY19L2P2, FAM185BP, USP45, AC026348.1, DHTKD1, ZYG11B, SHPRH, CEP70, ZMYM6, FRYL, TXNDC16, FARP2, RO60, SECISBP2, SPATA6, ALG10, ZNF268,
ASAH2B, EPB41L5, VPS54, BTAF1, TET2, AGO4, ETFBKMT, RBM12B, ARID4B, MTPAP, SCLT1, HCFC2, MIA3, CCNT1, TUT4, AFG2A, ZNF736, MRPL50, RBSN, NIPBL, RP11-74E24.2, MATR3, INO80D, IGSF11, XPO4,
FGD4, DDX6, ETNK1, ZNF638, MLH3, RNF180, THAP9, NFXL1, KCNA3, TTC32, CD47, TOGARAM1, PMS2P3, PKN2, PARG, ZNF451, DMXL2, RFX3, WDFY3, DZIP3, MRLN, HSPA4, RP11-33B1.1, MTHFD2L, EPHA3,
ANKRD13C, RPS6KC1, BLTP1, ZNF717, GUSBP9, DMXL1, NAB1, FBXO3, REV3L, BTBD8, ZBTB34, FBXO38, INTS8, RMND5A, MGA, TGS1, AVL9, TOP2B, ANGPTL1, RBM48, KIAA0825, CERKL, RBAK, ARHGAP12, ANKAR,
MPP7, KDM5B, GRK4, ZNF721, TRIM33, AKT3, TMED8, KLHL28, ATE1, MED13L, GPATCH2, PTK2, R3HCC1L, PPFIA2, BOD1L1, AHI1, MTMR9, WDR17, ZC3H10, ANKS1B, SENP5, AC125232.1, LATS1, USP1, GPALPP1
